Organism: Homo sapiens
Source: Harmonizome dataset Klijn et al., Nat. Biotechnol., 2015 Cell Line Gene CNV Profiles
Set type: cell line
Association: gene-cell line associations by copy number variation of gene across cell lines
Measurement: copy number variation by microarray

High copy number (1641):
LOC100507855, LRRC37B, SH3GL1P1, SUZ12, NF1, EVI2B, EVI2A, OMG, KRTAP4-11, KRTAP4-9, KRTAP4-8, KRTAP4-12, KRTAP4-7, KRTAP2-4, KRTAP2-3, UTP6, COPRS, MIR548H3, DOCK3, CDRT7, LOC100294336, KANSL1-AS1, GLT8D1, SNORD19, SNORD69,
GNL3, SNORD19B, SPCS1, PBRM1, LOC100505501, NEK4, CACNA2D3, ESRG, LOC100505718, CACNA2D3-AS1, ARHGAP44, HS3ST3A1, MIR4787, SMARCC1, ITIH3, IQCF6, IQCF4P, IQCF5, IQCF2, IQCF3, GRM2, TEX264, RBM6, ITIH1, WNT5A,
BAP1, PHF7, DNAH1, MIR135A1, WDR82, MIRLET7G, GLYCTK, DCAF1, KIF9-AS1, UQCC5, MON1A, NT5DC2, CSPG5, TASOR, MAP4, APEH, CACNA1D, STAB1, STIMATE-MUSTN1, STIMATE, DHX30, RBM15B, MANF, RAD54L2, AMIGO3,
RNF123, MST1, CHDH, GPR62, PCBP4, ABHD14B, CCDC66, PARP3, IQCF1, SCAP, ACTR8, SELENOK, QRICH1, ABHD14A, IL17RB, ITIH4, MUSTN1, RRP9, ZMYND10, LRTM1, IP6K2, SFMBT1, ABHD14A-ACY1, TMEM115, ARHGEF3,
P4HTM, BSN, CYB561D2, RBM5, RBM5-AS1, NPRL2, RASSF1, ALAS1, TWF2, TLR9, CCDC12, PPM1M, MIR1226, SETD2, SEMA3G, TNNC1, NBEAL2, ERC2, ZNF589, ACY1, RPL29, LINC00696, DUSP7, NRADDP, TOPAZ1,
NISCH, TCAIM, ELP6, POC1A, TMEM89, MIR711, UCN2, COL7A1, UQCRC1, PRSS42P, PRSS46P, PRSS45P, SLC26A6, PRSS50, MIR4443, CAMP, TMIE, GMPPB, IP6K1, PRKAR2A, USP4, MIR4793, CELSR3, NCKIPSD, ARIH2,
MST1R, ULK4, CDHR4, RFT1, HYAL1, INKA1, MIR5193, ARIH2OS, UBA7, HYAL2, DALRD3, WDR6, MIR425, NDUFAF3, MIR191, IMPDH2, SLC25A20, TUSC2, RHOA, GPX1, DAG1, BSN-DT, SHISA5, PRKAR2A-AS1, NICN1,
AMT, TCTA, C3orf18, C3orf62, STGC3, MIR4271, HEMK1, QARS, USP19, LAMB2, ALS2CL, NME6, CACNA2D2, CISH, ZNF35, KIAA1143, KIF15, ZNF501, ZNF502, NAA80, LSMEM2, HYAL3, IFRD2, SEMA3B, ZNF197,
PFKFB4, IL17RD, PTPN23, TKT, SPINK8, KLHL18, MIR2115, KIF9, SEMA3F-AS1, GNAI2, MIR3938, PTH1R, TRAIP, MYL3, CAMKV, IHO1, APPL1, MAPKAPK3, TREX1, CDC25A, ATRIP, ERC2-IT1, ANO10, ARHGEF3-AS1, ARF4,
ASB14, PDE12, DCP1A, TMEM42, MIR564, DNAH12, SLC38A3, GNAT1, LAMB2P1, ZKSCAN7, ZNF660, LARS2, FBXW12, CXCR6, LARS2-AS1, FYCO1, SEMA3F, TGM4, MIR566, SPATA12, PRKCD, CRIPTO, CCR3, LRRC2, LOC100132146,
ZDHHC3, EXOSC7, MIR138-1, LIMD1, HESX1, TMA7, MYOCD, SLC6A20, ZNF852, ZNF445, DENND6A, C3orf86P, LOC100506319, ABHD5, LIMD1-AS1, SACM1L, NGLY1, CCDC71, KLHDC8B, CIMIP7, CCRL2, CCR2, CCR5, CCR9, LOC392232,
PLXNB1, CCDC51, LZTFL1, DNASE1L3, ABHD6, RTP3, LTF, CCR1, OXSM, SLMAP, TOP2B, TSG1, LINC00692, MSC, SNRK, VENTXP7, SNRK-AS1, FLNB, AZI2, CMC1, FHIT, SLC4A7, CFAP20DC, FLNB-AS1, RPP14,
MIR4442, CLEC3B, TRAK1, PXK, ZCWPW2, ZNF385D, TRPA1, THRB-AS1, XCR1, UBE2E2, CTNNB1, LOC100132891, GEMIN2P2, TMEM158, CDCP1, RPL36P20, RBMS3, RARB, FRG2C, LOC285299, MIR4792, FLJ20518, DUX5, DUX3, MOBP,
APRG1, EPHA7, NEK10, ACOX2, MYRIP, PDHB, GASK1A, POMGNT2, LINC00693, RPL15, NKIRAS1, NR1D2, UBE2E2-DT, CMTM6, LINC00691, ROBO1, LINC00960, CYP8B1, SNORA6, SNORA62, RPSA, CCDC13-AS1, CCDC13, THRB, CCK,
MUC20, LOC100652807, LYZL4, GOLGA4, UBE2E1, ZBTB47, KLHL40, KCTD6, HHATL, FAM107A, ACKR2, HIGD1A, NKTR, SS18L2, SEC22C, KANSL1, KRABD1-AS1, KRABD1, ZNF662, STAC, DYNC1LI1, SLC25A38, EOMES, ZNF620, ZNF619,
FBXL2, RPL14, ZNF621, EIF1B-AS1, EIF1B, LRRC3B, UBP1, VIPR1, LOC100130503, ENTPD3, ENTPD3-AS1, MIR128-2, ARPP21, EPM2AIP1, ITGA9, MLH1, MMS22L, CCR8, CSRNP1, TTC21A, DSTNP4, MIR2113, GRIK2, XIRP1, CX3CR1,
GORASP1, ROBO2, ZNF717, MIR4273, STT3B, LRRFIP2, WDR48, PTPRG, CNOT10, GADL1, OSBPL10-AS1, CTDSPL, ASCC3, CNTN3, MIR26A1, ACVR2B, FAM3D, CMTM7, EXOG, DCLK3, TRANK1, ADAM2, MIR3923, OXSR1, TGFBR2,
EBLN2, MYD88, KLHL32, ACAA1, TRIM71, PTPRG-AS1, CDC40, PLCD1, VILL, WASF1, CLASP2, MANEA, YPLR6490, OSBPL10, PPP4R2, ELAC2, AFG1L, RNGTT, SCN5A, CEP15, SEC63, SCN11A, SCN10A, MIR4643, METTL24,
CMTM8, ADAM18, SUSD5, DLEC1, CRTAP, SNX3, FOXO3, UFL1, FHL5, ACVR2B-AS1, SLC22A13, ZNF860, GXYLT2, SLC22A14, ANKRD6, GPD1L, PDCD6IP, XYLB, LYRM2, TAFA1, LOC441167, POU3F2, MIR1324, GBE1, AMD1,
FBXL4, TMPPE, MDN1, DDO, MAP3K7, POPDC1, POPDC3, POPDC1-AS1, CCR4, ID2B, FEZF2, NR2E1, GLB1, SCML4, GPR6, SUCLG2, LIN28B-AS1, SLC22A16, LINC02027, LIN28B, CYB5R4, RIPPLY2, CASP8AP2, SIM1, CEP162,
SESN1, CEP57L1, CDK19, FUT9, SNTN, ARMC2, TRNT1, CRBN, C3orf49, KBTBD8, LOC100506908, HACE1, SHQ1, GJA10, HS3ST3B1, RPF2, NDUFAF4, GTF3C6, SLC60A2, LOC100506276, THOC7, RRAGD, MGC12916, GRM7, GPR63,
CADPS, PREP, PDZRN3, LOC100130964, SOBP, LRIG1, BACH2, OSTM1-AS1, ATXN7, GSTM2P1, SLC16A10, AK9, CCDC162P, CADM2, MRAP2, COX10, MIR5688, FIG4, LINC00698, COQ3, ORC3, RYBP, RARS2, MIR1269B, MIR4464,
AKIRIN2, TRAF3IP2-AS1, MAGI1, SLC25A26, PSMD6, PSMD6-AS2, GABRR2, PDSS2, CDRT15P1, PRKN, LINC00222, FAXC, COX10-DT, REV3L, UBE2J1, PPIL6, MCHR2-AS1, ZBTB24, CD164, OSTM1, GPR27, USP45, MARCKS, MROCKI, CCNC,
TSTD3P, PROK2, FYN, CFAP206, SYNPR, ME1, SPACA1, LOC100508226, EIF4E3, SMPD2, CDRT15, RWDD2A, PNISR, ADAMTS9, ATG5, SYNPR-AS1, MIR548AI, HS3ST5, MAGI1-AS1, CNTN6, MICAL1, MAGI1-IT1, LINC00971, SLC35A1, SYNCRIP,
SETMAR, DOP1A, MCHR2, GABRR1, UBE3D, LRRN1, LOC643962, RWDD1, CNTN4, PGM3, FOXP1-IT1, GJB7, PRDM13, ADAMTS9-AS2, MIR3136, LINC00877, FOXP1, DACT2, HDAC2, SRSF12, PNRC1, CRYBG1, FRK, SNX14, LINC02880,
SNORD50A, SNORD50B, SNHG5, RSPH4A, TMF1, OSR2, COL10A1, LINC01590, CHL1, FAM86DP, QRSL1, PRICKLE2-AS1, UBA3, LINC00994, FAM162B, KPNA5, ZUP1, CNR1, MIR1284, NT5DC1, MTRES1, SMIM8, TAFA4, TPI1P3, LINC00870,
MIR4272, WDR27, TSPYL4, RTN4IP1, ZNF292, C6orf120, PHF10, LOC729088, CALHM4, PM20D2, TRAPPC3L, IL5RA, EOGT, SUMF1, DYNLT2, LOC100506974, TSPYL1, LOC100422737, BEND3, FRMD4B, TRAF3IP2, LMOD3, C6orf163, ERMARD, PRSS35,
SNAP91, RFPL4B, PRICKLE2-AS2, CALHM5, HTR1E, ITPR1, PRDM1, GPRC6A, ARL6IP5, CALHM6, DSE, CAHM, EGOT, STXBP5, LOC100132352, LINC00685, MIR587, RPS6KA2, PLCXD1, CGA, AFDN, SMOC2, PDE10A, LINC00242, LINC00574,
TBX18, SLC18B1, SNORA33, SNORD101, SNORD100, RPS12, NT5E, LINGO2, MIR1913, QKI, RFX6, HEBP2, MIR3145, TMEM161B, TTK, TMEM232, LOC729603, SH3BGRL2, HNF4G, CEP43, MIR3939, LOC154449, NHSL1, PHIP, TMEM161B-DT,
SLC22A1, BHLHE40-AS1, PPP1R14C, CADM2-AS2, ULBP3, RIPK2, RNASET2, PRICKLE2, RAD18, MIR4644, UTRN, IRAK1BP1, MIR548F3, DLL1, ARFGEF3, HTR1B, RAB9BP1, LCA5, HMGN3, CCN6, ENPP3, PRICKLE2-AS3, PBOV1, HTR1A, FAM74A1,
SPATA31A1, BHLHE40, ELOVL4, PEMT, CNTN4-AS2, CCR6, MIR873, ARID1B, CLVS2, MED23, AP3B1, VNN2, COL12A1, RAET1L, ST8SIA4, MIR548P, LRRC19, MIR4790, RAET1K, IFT74, CTAGE9, OR2A4, BCKDHB, FAM120B, MIR876,
VNN3P, XRCC4, CD99, LOC100507477, JMY, PTCD2, MIR3668, IBTK, TNPO1, TBPL1, TCF21, MITF, LMCD1, POLK, HMGN3-AS1, MAP3K4, HOMER1, LINC00992, ARG1, MIR4804, PACRG, SMPDL3A, HGC6.3, TMEM167A, SCARNA18,
EDEM1, IGF2R, PLAA, LOC100505811, CERT1, ULBP2, OPRM1, RAET1E-AS1, PAM, SMCR5, TUBE1, SREBF1, FAM174A, LRP11, HECA, PACRG-AS1, FAM229B, PIK3R1, TOM1L2, MRPS27, C6orf118, RPS6KA2-IT1, LINC01312, MIR4466, LMCD1-AS1,
SLC25A46, ARL8B, MIR33B, POC5, EPB41L2, DYNLT1, SREK1, TENT5A, RAET1G, MIR3660, MPC1, MIR1299, DRC3, LINC01621, LAMA4, KIF25-AS1, RNF180, CNTNAP3, ANKDD1B, MIR9-2HG, MIR9-2, ANKRD20A4P, AGPAT4-IT1, FER, ZNG1F,
FOXD4L6, DKFZp451B082, CAAP1, TPBG, ULBP1, MOXD1, TFB1M, LOC100507131, ATPAF2, MAST4, CD180, STX7, VASN, ERBIN, PLEKHG1, GRM1, FLJ45831, RAI1, MAP7, MAST4-AS1, ENPP1, PPIL4, RAB32, AFDN-DT, MIR548H5,
CHL1-AS2, LINC01010, SLC22A3, LINC00326, LINC00312, ZNF654, C3orf38, KATNA1, HMGCR, LOC440896, AIRN, MOB3B, CLDN20, TVP23C, LATS1, POU1F1, CHMP2B, MIR4795, LOC100506851, PCMT1, TMEM181, DHRSX, OSTCP1, TMEM200A, ANKRD34B,
PGM5P2, SDIM1, KIF25, PSMB1, EPM2A, TAAR6, IYD, PDE4D, SYNE1-AS1, PDCD2, TBP, TEK, VGLL3, RASA1, LOC100133050, TIAM2, LINC01013, PMCHL2, EQTN, NOX3, EPHA3, VNN1, ARB2A, FABP7, RAET1E,
GID4, MTFR2, BCLAF1, LOC731605, MTRNR2L2, DHFR, TAGAP, FCHO2, GUSBP3, LOC100272216, GTF2H2C, LOC100653061, LOC728093, GTF2H2B, SERF1A, SERF1B, GUSBP15, SMA4, SMN2, SMN1, SLC22A2, NAIP, LOC100506944, GINM1, MAS1,
PPIP5K2, MRPL18, MIR548AJ1, GIN1, PNLDC1, ECT2L, TMEM242, REPS1, THBS2, LINC01242, TCP1, ACAT2, SNORA20, LOC100129518, FAM151B, AGPAT4, FNDC1, ZBTB2, SSUH2, SAMD5, LPAL2, TCP10L2, SNORA29, TTC19, SH3GL2,
LOC441179, LOC645434, LINC00602, LINC01558, NUP43, ZNG1E, FOXD4L4, FOXD4L5, TVP23C-CDRT4, MAP1B, WTAP, CGGBP1, RSPH3, BDP1, ZFYVE16, SHPRH, ESR1, FBXO30, GPR31, SSBP2, LINC00308, ABRACL, BHMT, TAAR9, STXBP5-AS1,
SLC2A12, OCLN, CCDC28A, TXLNB, GUSBP9, GTF2H2, GTF2H2C_2, LOC647859, SCAMP1, LOC100507462, LOC100507557, SCAMP1-AS1, REXO6P, SOD2, CLDN14, POU5F2, CCNH, TAAR5, TAAR1, RASD1, ZDHHC14, NCOR1, LHFPL2, MEF2C, CWC27,
STX11, CDRT4, RMND1, AKAP7, SCAF8, MIR4731, PMP22, TAAR3P, SLCO4C1, TAAR2, MARCHF3, LOC100289495, SNORD138, COX7C, CMYA5, DRG2, MED9, EZR, IPO11, KRTAP13-1, SYNE1, NBPF22P, ALDH8A1, DIMT1, TBXT,
SLCO6A1, LINC00473, TENT2, AHI1, ZNF658, ZNF658B, SPATA31A5, MIR3918, MIR4465, LOC100132735, LOC100132154, CDRT15P2, SYTL3, PCDHB8, TAAR8, ZC3H12D, SGTB, LOC100133920, DCPH1, CCN2, GLIDR, MSH3, MYO15A, IQGAP2, CHSY3,
SHISAL2B, SREK1IP1, ATP6AP1L, ADAMTS19, CCDC125, ANKRD31, MIR2277, COX7A2, RPS23, PRR18, SFT2D1, PEX7, SUMO4, TAB2, MEIS3P1, LOC100303749, LRRC70, FBXO5, MTRF1L, FBXW10B, TEKT3, RGS7BP, FAM74A3, SPATA31A3, SMCR8,
CCNB1, C5orf63, MACIR, CITED2, PCDHB1, IPCEF1, LOC100506804, CDC50A, TAF9, ADGB, MIR1202, SNX9, CDK7, CENPH, KGD4, LOC339622, KRTAP19-6, KRTAP19-7, KRTAP6-3, KRTAP22-2, BHMT2, PLG, KRTAP22-1, KRTAP6-2, KRTAP6-1,
SNHG29, SNORD49B, SNORD49A, OXTR, ANO5, ZNF366, KRTAP15-1, MYCT1, LINC02901, SNORD65, PLD6, KRTAP19-2, KRTAP19-3, KRTAP19-1, KRTAP19-4, KRTAP13-4, KRTAP13-3, KRTAP2-2, SYNJ2, CHAF1B, TRIM23, SLF1, PCDHB7, NHSL1-AS1, SLC35D3,
MIR4803, TULP4, ADGRB3, F2RL2, PCDHB13, TRAPPC13, ZNF286A, TBCA, FLII, ZNF287, PCDHB14, PCDHB12, PCDHB18P, AHI1-DT, PCDHA7, GRIK1-AS1, PCDHB19P, LMBRD1, HBS1L, ZSWIM7, SV2C, NT5M, PRR16, MAP3K5, PPWD1,
VAV2, PCDHA6, MIR4460, RAD17, SLC30A5, MIR3692, CENPK, PCDHA8, KIF2A, TRPV2, ZNG1C, FOXD4L3, MTHFD1L, TOP3A, MIEF2, ZNF286B, NR2F1-AS1, FOXO3B, MBLAC2, POLR3G, LOX, PCDHA5, PCDHB16, SYNJ2-IT1, LRRC75A,
TBC1D26, PCDHB6, PCDHB5, FLCN, MIR582, IGFBPL1, SRFBP1, PCDHB17P, UNC93A, MIR3662, MARVELD2, KIAA0825, FGF7P3, MIR1273C, CAV3, WDR41, KRTAP20-4, KRTAP20-1, LLGL1, PCDHA9, PCDHB2, PCDHB3, PCDHB4, PCDHA4, KRTAP20-3,
KRTAP20-2, KRTAP19-5, HLCS, MIR4327, KRTAP13-2, PCDHB9, PCDHB11, PCDHB10, KRTAP21-3, CD109, PCDHGA1, VIP, F2R, CNTLN, FAM169A, ADAMTS6, PCDHGA2, AIG1, LPA, PCDHGB1, PCDHGA3, TRIM16, PCDHGA4, MCCC2, PCDHGB2,
ALKBH5, OTP, KATNBL1P6, NHEG1, PCDHA3, PCDHGA5, FBXL17, IL20RA, PCDHGB3, PCDHGA6, TMEM11, CCDC144BP, PCDHB15, PCDHGA7, SERAC1, GRIK1-AS2, PIGL, ADORA2B, LOC729658, NCRUPAR, LOC285740, GTF2H5, LGALS9C, KRT17P5, DMGDH,
PCDHA2, CETN3, PCDHGB4, PCDHGB8P, PDE7B, OOEP, FTMT, ATG10, PCDHGA8, SHMT1, ZNF624, TBC1D28, MYOD1, ALDH1B1, USP32P2, FAM106A, PCDHA1, SLC17A5, TCP10L3, CDRT15L2, KRT16P3, SLC24A2, COPS3, LGALS9B, EYA4,
MIR4473, TARID, MORC3, MIR1288, KRTAP21-2, KRTAP21-1, S100Z, LINC00307, CLDN8, ACOT12, DHRS7B, LOC729995, CRSP8P, STK3, NLN, SASH1, PCDHGB5, ARSB, MIR491, SGK1, MINAR2, GRAP, PCDHGA9, UBB, FRMD1,
GCNT4, NSA2, UST, RGMB-AS1, RGMB, HEXB, MTX3, RPS6, THBS4, PCDHA10, LYSMD3, ZCCHC9, CKMT2-AS1, PCDHAC2, GFM2, TIAM1, WDR36, EEF1A1, MYB, SLC27A6, CNKSR3, KCNC1, SIM2, EVPLL, MIR548A2,
CGAS, SERINC5, DPPA5, KHDC3L, SEC24A, ENC1, TSLP, CRYZL1, MCTP1, SNORD3B-1, SNORD3B-2, LOC79999, GRAPL, SNORD3D, SNORD3A, SNORD3C, LOC388436, DDX43, MAN2A1, CCDC170, USP22, ZBED1, PCDHGB6, SKP1, ERCC8,
FILIP1, F2RL1, LOC100128176, NR2F1, DTWD2, MIR4280, MIR155, URB1, TRIM16L, MAP1LC3BP1, LINC00102, PART1, TLE4, ZBED3, SNORA47, CRHBP, LINC00515, AGGF1, MIR155HG, EDIL3, CYLC2, AKAP12, CCDC144A, CCDC171, IL22RA2,
IFNGR1, KRTAP26-1, VCAN, SLC25A51, USP32P1, FAM106C, RGS17, KRTAP24-1, KRTAP25-1, GRIK1, FLJ46010, MIR1244-2, KRTAP23-1, MTO1, KRTAP27-1, MRPL39, LOC644135, KCNN2, SENP6, IL3RA, SLC25A6, CENPV, SERGEF, PCDHGA10, ADAMTSL1,
TAF7, PCDHAC1, ZBED3-AS1, CAMK4, ACER2, DCAF10, FBXW10, FAM135A, CKMT2, TVP23B, RRAGA, MPRIP, PERP, PCDHA11, MLLT3, DOP1B, TTLL2, PCDHGB7, PCDHA12, PCDHA13, FNIP1, SNORA80A, MRAP, MAP3K1, ISOC1,
NDUFAF2, MIR4633, RNU6-14P, COMMD10, C9orf72, LINC00317, SCARNA8, EPN2, FUCA2, CAMLG, APP, NATD1, HAUS6, TRMT10B, DONSON, CCDC144NL, UTP15, ADAT2, PEX3, CARTPT, CRLF2, ANKRA2, FBN2, PCDHGA11, TTTY12,
IFNK, LOC100507662, DENND4C, SURF2, SURF4, LOC728637, TMEM174, ASMTL, C5orf24, EXOSC3, CSF2RA, URB1-DT, DEPDC1B, MIR5706, PLIN2, ASMTL-AS1, MEGF10, DDX46, LOC648570, SLC25A2, SMIM15, CDKL3, HTR1F, FAM220BP, BTF3,
TP53I11, ZNF474, ASMT, EPN2-AS1, PDE8B, ELOVL7, PLAGL1, DMXL1, EPN2-IT1, RXRA, PTPRD, NAV2, ADGRV1, KRTAP8-1, PRPSAP2, PPP2CA, STKLD1, MIR3661, SDHAF4, ZSWIM6, LOC401286, MYO6, TTTY16, HIVEP2, SNCAIP,
PIGP, LOC642929, LOC728034, LOC100509620, ANKRD20A2P, ANKRD20A3P, BMS1P12, LOC554249, LINC01189, AQP7P3, FAM95B1, NREP-AS1, LOC100126784, OTOG, CHD1, SOX6, SAXO1, DBX1, HMGA1P7, LUCAT1, MFAP4, MAPK7, CDC42SE2, OLIG3, SF3B5,
MIR4474, HYMAI, TTTY18, TTTY19, RAPGEF6, PCDHGA12, LINC01277, ZC2HC1B, LOC729040, HPS5, TMEM171, MIR3152, ST6GALNAC4, LOC644936, TTC3, MAMDC2-AS1, SMC5-DT, REXO4, BNC2, CACFD1, LOC100507406, MRGPRX4, DPM2, PIP5KL1, RPL7A,
SURF1, SNORD36A, SNORD36C, SNORD36B, SNORD24, SETD9, PJA2, SLC5A10, STARD4, SHB, ADAMTS13, MRGPRX2, TNFRSF13B, SPZ1, LMNB1, PRKY, RAP1BP1, CBR3-AS1, RASGRF2, B9D1, LOC100506331, MIR1180, SLC17A6, FAM95C, SAXO4,
MED22, FAM201A, ANKRD18A, FAM81B, FOXD1, CSNK1G3, EPCIP-AS1, STARD4-AS1, MIR4463, SKIC3, CYB5R2, CBR3, ARRDC3-AS1, LUZP2, D21S2088E, LOC100505878, LINC00160, SACK1G, LOC100505841, OLFM1, TCF7, ZDHHC13, PHACTR2, EPCIP, MIS18A,
PCDHGC3, TXNDC15, NFIB, LTV1, HSPA4, KRTAP19-8, ZCCHC10, DSCR9, SON, MIR4694, MIR3977, VWCE, NTRK2, MIR3159, GTF2H1, KCNE1

Set: NCI-H2810
cell line derived from lung (Klijn et al., Nat. Biotechnol., 2015)
